Gene set: START-like domain
Species: Homo sapiens
Database: Harmonizome dataset InterPro Predicted Protein Domain Annotations
Link: https://www.ebi.ac.uk/interpro/entry/IPR023393
Set type: protein domain
Association: protein-protein domain associations by sequence similarity to domain signatures
Measurement: association by computational motif search

Genes (23):
STARD5, ACOT11, STARD3, COQ10B, DLC1, CERT1, STARD8, STARD9, PCTP, STARD10, PITPNM1, AHSA1, ACOT12, COQ10A, PITPNC1, PITPNM2, STARD7, PITPNB, STARD13, STARD4, STAR, STARD6, PITPNA
